Relations of Homo sapiens STK33 in curated interaction databases, through Pathway Commons

STK33 interacts with APP (BioGRID) [PMID 21832049]; ARL13B (BioGRID) [PMID 35844135]; BAG2 (BioGRID) [PMID 22451720]; BSG (IntAct/BioGRID) [PMID 32707033]; CAD (IntAct/BioGRID) [PMID 32707033]; CALU (IntAct/BioGRID) [PMID 30021884]; CANX (IntAct/BioGRID) [PMID 32707033]; CDC37 (IntAct/BioGRID) [PMID 22451720, 32707033]; CLPB (BioGRID) [PMID 36736316]; CNP (IntAct/BioGRID) [PMID 32707033]; EEF1D (IntAct) [PMID 20195357]; FAR1 (IntAct/BioGRID) [PMID 32707033]; FKBP5 (IntAct/BioGRID) [PMID 32707033]; GLUD1 (IntAct/BioGRID) [PMID 32707033]; GLYCTK (IntAct/BioGRID) [PMID 21988832]; HAX1 (BioGRID) [PMID 36736316]; HCK (IntAct/BioGRID) [PMID 32707033]; HERC2 (BioGRID) [PMID 22451720]; HPD (BioGRID) [PMID 31537781]; HSP90AA1 (IntAct/BioGRID) [PMID 22451720, 32707033]; HSP90AB1 (IntAct/BioGRID) [PMID 22451720, 32707033]; LRRK2 (IntAct) [PMID 24947832]; MGARP (BioGRID) [PMID 33961781]; PHKA1 (BioGRID) [PMID 36736316]; PHKA2 (BioGRID) [PMID 36736316].
STK33 interacts with PHKB (BioGRID) [PMID 36736316]; PKM (IntAct) [PMID 24606918]; PLEKHA4 (BioGRID) [PMID 31091453]; PRKN (BioGRID) [PMID 35256949]; RB1CC1 (BioGRID) [PMID 36736316]; SCO2 (IntAct/BioGRID) [PMID 32707033]; SDF2L1 (IntAct/BioGRID) [PMID 32707033]; STIM1 (BioGRID) [PMID 36736316]; TLN1 (BioGRID) [PMID 36736316]; USP15 (BioGRID) [PMID 22451720]; USP5 (BioGRID) [PMID 22451720]; YME1L1 (IntAct/BioGRID) [PMID 32707033]; YWHAE (BioGRID) [PMID 36736316].